Organism: Bos taurus
Source: Gene Ontology annotations
Aspect: molecular function
Evidence codes: IBA biological aspect of ancestor

Genes annotated directly (3):
- ACSM1 (acyl-CoA synthetase medium chain family member 1): enables, IBA
- ACSM3 (acyl-CoA synthetase medium chain family member 3): enables, IBA
- ACSM4 (acyl-CoA synthetase medium chain family member 4): enables, IBA

GO term: fatty-acyl-CoA synthase activity
Catalysis of the reaction: acetyl-CoA + n malonyl-CoA + 2n NADH + 2n NADPH + 4n H+ = a long-chain acyl-CoA + n CoA + n CO2 + 2n NAD+ + 2n NADP+.
Identifier: GO:0004321
Synonyms: fatty acyl CoA synthase activity
Parent terms: is a acyltransferase activity, transferring groups other than amino-acyl groups
